Organism: Homo sapiens
Source: DSigDB
Evidence: approved drug, ChEMBL activity

Targets (1):
- EHMT2 (euchromatic histone lysine methyltransferase 2): Potency 3358.7 nM

Compound: theophylline
